Organism: Xenopus tropicalis
Source: Gene Ontology annotations
Aspect: molecular function
Evidence codes: IBA biological aspect of ancestor; ISS sequence or structural similarity

Genes annotated directly (4):
- cpeb1 (cytoplasmic polyadenylation element binding protein 1): enables, IBA
- cpeb4 (cytoplasmic polyadenylation element binding protein 4): enables, IBA
- cpeb3 (cytoplasmic polyadenylation element binding protein 3): enables, ISS
- cpeb2 (cytoplasmic polyadenylation element binding protein 2): enables, IBA

GO term: translation factor activity, RNA binding
Functions during translation by binding to RNA during polypeptide synthesis at the ribosome.
Identifier: GO:0008135
Parent terms: is a translation factor activity
